Gene set: Echovirus E15 2C
Species: Homo sapiens
Database: Enrichr library Virus-Host PPI P-HIPSTer 2020
Set type: human proteins that interact, or are predicted to interact, with a virus or viral protein
Resource: http://phipster.org/

Genes (36):
YWHAH, YWHAZ, YWHAB, YWHAG, MCM7, PSMC1, NFKB1, VCP, TERF1, SRC, BRCA1, YME1L1, NOTCH4, ATM, SPG7, FIGNL1, PSMC2, PSMC4, ANK2, SFN, GRB2, CXADR, STAT1, BCS1L, STAT3,
ANKEF1, TK1, AFG2B, YWHAQ, TAP2, PSMC6, TERF2, CD55, ILK, PAICS, YWHAE
